# negative regulation of hematopoietic stem cell differentiation

Organism: Canis lupus familiaris
Source: Gene Ontology annotations
Aspect: biological process
Evidence codes: IEA electronic annotation; ISS sequence or structural similarity

Any process that stops, prevents or reduces the frequency, rate or extent of hematopoietic stem cell differentiation.

Genes annotated directly (3):
- HSPA9 (heat shock protein family A (Hsp70) member 9): involved in, IEA; ISS
- TCF15 (transcription factor 15): involved in, IEA
- NFE2L2 (NFE2 like bZIP transcription factor 2): involved in, IEA

Identifier: GO:1902037
Synonyms: down regulation of haematopoietic stem cell differentiation; down regulation of haemopoietic stem cell differentiation; down regulation of hematopoietic stem cell differentiation; down regulation of hemopoietic stem cell differentiation; down-regulation of haematopoietic stem cell differentiation; down-regulation of haemopoietic stem cell differentiation
Parent terms: is a negative regulation of hematopoietic progenitor cell differentiation; is a regulation of hematopoietic stem cell differentiation; is a negative regulation of stem cell differentiation
Regulates: negatively regulates hematopoietic stem cell differentiation
